Pathway: Ticlopidine Metabolism Pathway
Species: Rattus norvegicus
Database: SMPDB, Enrichment Map gene sets
Identifier: SMP0000611
Note: members projected from human orthologs

Genes (1):
P2ry12
